Organism: Mus musculus
Source: miEAA, miRBase Cluster precursor

microRNAs (2):
mmu-mir-219a-2 mmu-mir-219b

microRNA set: chr2 29845631 29845711
